Organism: Homo sapiens
Source: Harmonizome dataset GeneRIF Biological Term Annotations
Set type: biological term
Association: gene-biological term associations from literature-supported statements describing functions of genes
Measurement: association by literature curation

Genes (11):
CFTR KLHL10 PYGO2 DAZ4 HMOX1 KIT GSTT1 DNMT1 KITLG GNRHR CGA

Gene set: oligospermia
A condition of suboptimal concentration of SPERMATOZOA in the ejaculated SEMEN to ensure successful FERTILIZATION of an OVUM. In humans, oligospermia is defined as a sperm count below 20 million per milliliter semen. (Experimental Factor Ontology, EFO_0000279)
